Set: SYTL5
Species: Homo sapiens
Database: Harmonizome dataset Pathway Commons Protein-Protein Interactions
Description: synaptotagmin-like 5. The protein encoded by this gene belongs to the synaptotagmin-like (Slp) protein family, which contains a unique homology domain at the N-terminus, referred to as the Slp homology domain (SHD). The SHD functions as a binding site for Rab27A, which plays a role in protein transport. Expression of this gene is restricted to placenta and liver, suggesting that it might be involved in Rab27A-dependent membrane trafficking in specific tissues. Alternatively spliced transcript variants encoding different isoforms have been found for this gene. [provided by RefSeq, Sep 2009] (NCBI Entrez Gene Database, 94122)
Link: http://www.ncbi.nlm.nih.gov/gene/94122
Set type: interacting protein
Association: protein-protein associations from low-throughput or high-throughput protein-protein interaction data
Measurement: association by data aggregation

Genes (3):
- RAB27A (RAB27A, member RAS oncogene family)
- RAB3A (RAB3A, member RAS oncogene family)
- RAB6A (RAB6A, member RAS oncogene family)
